Organism: Homo sapiens
Source: Enrichr library Enrichr Users Contributed Lists 2020
Set type: gene lists contributed by users
Resource: https://maayanlab.cloud/Enrichr

Genes (22):
ABCA4, MKI67, CDK1, SESN2, ADM, PLAUR, F5, CLIC1, XIST, TUBB6, CDKN1A, ADAMTS9, DBP, NR1D1, APLN, CCND1, PHLDA3, BST1, PGF, MALL, ANGPT2, TNFRSF12A

Gene set: Nemo knockout
